iris epithelium
Mus musculus, Alliance of Genome Resources curated wild-type expression

Identifier: EMAPA:35447
Parent terms: is a eye epithelium; part of iris
Aspect: anatomical structure

Genes expressed here (3):
- Cdh2 (cadherin 2): (TS28, immunohistochemistry) PMID:17064680
- Myoc (myocilin): (TS28, immunohistochemistry) PMID:14749932
- Slc3a2 (solute carrier family 3 (activators of dibasic and neutral amino acid transport), member 2): (TS28, immunohistochemistry) PMID:31396687
